Gene set: PMC9538974-JCB 202111137 TableS3.xlsx-AD16 EX527 Up Genes GO BP-Unnamed 65
Species: Homo sapiens
Database: Enrichr library Rummagene signatures
Study: PMC9538974
Set type: gene sets mined from supplementary tables of open-access papers
Resource: https://rummagene.com/

Labelled up (18):
GLG1 CRYAB PCM1 SREBF2 FKBP4 LPAR1 EPHB2 CAPN2 MYO18A PLXNA3 MAP4K4 DGKQ CELSR2 DLG5 NCOR1 PLXNA4 APBA1 ABCA1
